Compound: PD005484
Species: Homo sapiens
Database: Probes & Drugs

Targets (4):
- DHFR (dihydrofolate reductase): biochemical pActivity 6.1; cellular pActivity 4.36
- LMJF06.0860/LMJF_06_0860: cellular pActivity 6.58
- PTR1: biochemical pActivity 7.43; cellular pActivity 6.01
- TB08.26N11.790/TB927.8.2210: cellular pActivity 7.3
